Organism: Mus musculus
Source: Gene Ontology annotations
Aspect: molecular function
Evidence codes: IEA electronic annotation

Genes annotated directly (2):
- Il1rl2 (interleukin 1 receptor-like 2): enables, IEA
- Il1r1: enables, IEA

GO term: interleukin-1, type I, activating receptor activity
Combining with interleukin-1 to initiate a change in cell activity via signaling pathways and mediated by adaptor proteins.
Identifier: GO:0004909
Synonyms: IL-1 type I, activating binding; IL-1 type I, activating receptor; interleukin-1 activating receptor activity; interleukin-1 type I receptor activity
Parent terms: is a interleukin-1 receptor activity
